# negative regulation of epithelial cell proliferation

Organism: Sus scrofa
Source: Gene Ontology annotations
Aspect: biological process
Evidence codes: IEA electronic annotation; ISS sequence or structural similarity

Any process that stops, prevents or reduces the rate or extent of epithelial cell proliferation.

Genes annotated directly (3):
- SOX9 (SRY-box transcription factor 9): involved in, ISS
- TGFB1 (transforming growth factor beta 1): involved in, ISS; IEA
- TGFB2 (transforming growth factor beta 2): involved in, ISS

Genes annotated directly: involved in, IEA (19):
- AQP11 (aquaporin 11)
- CDC73 (cell division cycle 73)
- CDK6 (cyclin dependent kinase 6)
- CDKN1C (cyclin dependent kinase inhibitor 1C)
- DAB2IP (DAB2 interacting protein)
- DSC1 (desmocollin 1)
- DUSP10 (dual specificity phosphatase 10)
- EPPK1 (epiplakin 1)
- GDF5 (growth differentiation factor 5)
- IL26 (interleukin 26)
- KRT4 (keratin 4)
- MAGED1 (MAGE family member D1)
- MCC (MCC regulator of WNT signaling pathway)
- NUPR1 (nuclear protein 1, transcriptional regulator)
- RUNX3 (RUNX family transcription factor 3)
- SFRP1 (secreted frizzled related protein 1)
- SFRP2 (secreted frizzled related protein 2)
- TINF2 (TERF1 interacting nuclear factor 2)
- TMIGD1 (transmembrane and immunoglobulin domain containing 1)

Further genes annotated to more specific terms (36):
- NGFR (nerve growth factor receptor)
- TNMD (tenomodulin)
- DLL4 (delta like canonical Notch ligand 4)
- SPARC (secreted protein acidic and cysteine rich)
- VASH1 (vasohibin 1)
- MMRN2 (multimerin 2)
- APOH (apolipoprotein H)
- GDF2 (growth differentiation factor 2)
- MED1 (mediator complex subunit 1)
- THBS1 (thrombospondin 1)
- SNAI2 (snail family transcriptional repressor 2)
- GATA6 (GATA binding protein 6)
- AIMP1 (aminoacyl tRNA synthetase complex interacting multifunctional protein 1)
- CAV1 (caveolin 1)
- SULF1 (sulfatase 1)
- BRCA2 (BRCA2 DNA repair associated)
- ATP5IF1 (ATP synthase inhibitory factor subunit 1)
- CAV2 (caveolin 2)
- NFIB (nuclear factor I B)
- FLT1 (fms related receptor tyrosine kinase 1)
- STAT1 (signal transducer and activator of transcription 1)
- GATA3 (GATA binding protein 3)
- KLF9 (KLF transcription factor 9)
- CNMD (chondromodulin)
- VDR (vitamin D receptor)
- FGFR2 (fibroblast growth factor receptor 2)
- ROBO1 (roundabout guidance receptor 1)
- PDCD10 (programmed cell death 10)
- ALOX5 (arachidonate 5-lipoxygenase)
- CCL2 (chemokine (C-C motif) ligand 2)
- RGCC (regulator of cell cycle)
- APOE (apolipoprotein E)
- GHRL (ghrelin and obestatin prepropeptide)
- ATOH8 (atonal bHLH transcription factor 8)
- PTPRM (protein tyrosine phosphatase receptor type M)
- TNF (tumor necrosis factor)

Identifier: GO:0050680
Synonyms: down regulation of epithelial cell proliferation; down-regulation of epithelial cell proliferation; downregulation of epithelial cell proliferation
Parent terms: is a negative regulation of cell population proliferation; is a regulation of epithelial cell proliferation
Regulates: negatively regulates epithelial cell proliferation
Child terms with annotated genes: negative regulation of endothelial cell proliferation (26); negative regulation of keratinocyte proliferation (5); negative regulation of mammary gland epithelial cell proliferation (3); negative regulation of sebum secreting cell proliferation (1); negative regulation of type B pancreatic cell proliferation (1); negative regulation of epithelial cell proliferation involved in lung morphogenesis (1)
